Organism: Homo sapiens
Source: Enrichr library Rummagene transcription factors
Set type: gene sets mined from supplementary tables of open-access papers
Resource: https://rummagene.com/

Genes (124):
- ACAP1 (ArfGAP with coiled-coil, ankyrin repeat and PH domains 1)
- ACP5 (acid phosphatase 5, tartrate resistant)
- ADAMTS6 (ADAM metallopeptidase with thrombospondin type 1 motif 6)
- ADAMTSL1 (ADAMTS like 1)
- ADM2 (adrenomedullin 2)
- AMT (aminomethyltransferase)
- ANKLE1 (ankyrin repeat and LEM domain containing 1)
- AOC3 (amine oxidase copper containing 3)
- APOBEC3B (apolipoprotein B mRNA editing enzyme catalytic subunit 3B)
- APOBEC3D (apolipoprotein B mRNA editing enzyme catalytic subunit 3D)
- APOBEC3F (apolipoprotein B mRNA editing enzyme catalytic subunit 3F)
- APOBEC3G (apolipoprotein B mRNA editing enzyme catalytic subunit 3G)
- APOBEC3H (apolipoprotein B mRNA editing enzyme catalytic subunit 3H)
- ARC (activity regulated cytoskeleton associated protein)
- ARHGAP40 (Rho GTPase activating protein 40)
- C3 (complement C3)
- CACNG4 (calcium voltage-gated channel auxiliary subunit gamma 4)
- CAPN8 (calpain 8)
- CARMIL3 (capping protein regulator and myosin 1 linker 3)
- CCDC13 (coiled-coil domain containing 13)
- CCL26 (C-C motif chemokine ligand 26)
- CD7 (CD7 molecule)
- CD72 (CD72 molecule)
- CNGA1 (cyclic nucleotide gated channel subunit alpha 1)
- CTSS (cathepsin S)
- CXCL1 (C-X-C motif chemokine ligand 1)
- CXCL2 (C-X-C motif chemokine ligand 2)
- CXCL3 (C-X-C motif chemokine ligand 3)
- DNHD1 (dynein heavy chain domain 1)
- DUSP8 (dual specificity phosphatase 8)
- EFCAB5 (EF-hand calcium binding domain 5)
- EGF (epidermal growth factor)
- EMP1 (epithelial membrane protein 1)
- ENO4 (enolase 4)
- ENTPD1 (ectonucleoside triphosphate diphosphohydrolase 1)
- EXPH5 (exophilin 5)
- FAM167A (family with sequence similarity 167 member A)
- FAM227A (family with sequence similarity 227 member A)
- FOXN4 (forkhead box N4)
- FXYD2 (FXYD domain containing ion transport regulator 2)
- GBP1 (guanylate binding protein 1)
- GBP2 (guanylate binding protein 2)
- GBP3 (guanylate binding protein 3)
- GDAP1L1 (ganglioside induced differentiation associated protein 1 like 1)
- GPD1 (glycerol-3-phosphate dehydrogenase 1)
- GPR143 (G protein-coupled receptor 143)
- GPRC5A (G protein-coupled receptor class C group 5 member A)
- GRID2IP (Grid2 interacting protein)
- GRIK2 (glutamate ionotropic receptor kainate type subunit 2)
- GUCA1B (guanylate cyclase activator 1B)
- GZMB (granzyme B)
- GZMH (granzyme H)
- HYDIN (HYDIN axonemal central pair apparatus protein)
- IKZF3 (IKAROS family zinc finger 3)
- IL10RA (interleukin 10 receptor subunit alpha)
- IL31RA (interleukin 31 receptor A)
- IRF8 (interferon regulatory factor 8)
- ITGAX (integrin subunit alpha X)
- KCNA3 (potassium voltage-gated channel subfamily A member 3)
- KLHL10 (kelch like family member 10)
- KLK13 (kallikrein related peptidase 13)
- LCK (LCK proto-oncogene, Src family tyrosine kinase)
- LRRC37A (leucine rich repeat containing 37A)
- LRRC37A2 (leucine rich repeat containing 37 member A2)
- LRRC37A3 (leucine rich repeat containing 37 member A3)
- LRRC37B (leucine rich repeat containing 37B)
- LSMEM1 (leucine rich single-pass membrane protein 1)
- MEGF10 (multiple EGF like domains 10)
- MLH3 (mutL homolog 3)
- MYL11 (myosin light chain 11)
- MYL4 (myosin light chain 4)
- NMNAT2 (nicotinamide nucleotide adenylyltransferase 2)
- NOMO1 (NODAL modulator 1)
- NOMO2 (NODAL modulator 2)
- NOMO3 (NODAL modulator 3)
- NR5A2 (nuclear receptor subfamily 5 group A member 2)
- NUPR1 (nuclear protein 1, transcriptional regulator)
- PDE1C (phosphodiesterase 1C)
- PDE4B (phosphodiesterase 4B)
- PHYHIP (phytanoyl-CoA 2-hydroxylase interacting protein)
- PIP5KL1 (phosphatidylinositol-4-phosphate 5-kinase like 1)
- PPEF2 (protein phosphatase with EF-hand domain 2)
- PRB1 (proline rich protein BstNI subfamily 1)
- PRB2 (proline rich protein BstNI subfamily 2)
- PRB3 (proline rich protein BstNI subfamily 3)
- PRB4 (proline rich protein BstNI subfamily 4)
- PRDM1 (PR/SET domain 1)
- PRH1 (proline rich protein HaeIII subfamily 1)
- PRH2 (proline rich protein HaeIII subfamily 2)
- PSD (pleckstrin and Sec7 domain containing)
- PTPRN (protein tyrosine phosphatase receptor type N)
- PTPRO (protein tyrosine phosphatase receptor type O)
- RASAL1 (RAS protein activator like 1)
- RFPL1 (ret finger protein like 1)
- RFPL2 (ret finger protein like 2)
- RFPL3 (ret finger protein like 3)
- RFPL4A (ret finger protein like 4A)
- RFPL4AL1 (ret finger protein like 4A like 1)
- RGS11 (regulator of G protein signaling 11)
- RIC3 (RIC3 acetylcholine receptor chaperone)
- SCGB3A2 (secretoglobin family 3A member 2)
- SLC4A5 (solute carrier family 4 member 5)
- SLC8A2 (solute carrier family 8 member A2)
- SMIM17 (small integral membrane protein 17)
- SMN1 (survival of motor neuron 1, telomeric)
- SMN2 (survival of motor neuron 2, centromeric)
- SPI1 (Spi-1 proto-oncogene)
- SPOCD1 (SPOC domain containing 1)
- SPP1 (secreted phosphoprotein 1)
- SRPX2 (sushi repeat containing protein X-linked 2)
- ST8SIA5 (ST8 alpha-N-acetyl-neuraminide alpha-2,8-sialyltransferase 5)
- STX1B (syntaxin 1B)
- SYNPO (synaptopodin)
- TEX35 (testis expressed 35)
- TM6SF2 (transmembrane 6 superfamily member 2)
- TMEM212 (transmembrane protein 212)
- TMEM240 (transmembrane protein 240)
- TNFSF13 (TNF superfamily member 13)
- TOX (thymocyte selection associated high mobility group box)
- TRHDE (thyrotropin releasing hormone degrading enzyme)
- TRIM66 (tripartite motif containing 66)
- VGF (VGF nerve growth factor inducible)
- ZFP2 (ZFP2 zinc finger protein)
- ZNF670 (zinc finger protein 670)

Gene list: PMC7593556-mmc5.xlsx-high ShearStress-YBX2 YBX2
Study: PMC7593556
